microRNA set: GO0005083 small gtpase regulator activity
Species: Mus musculus
Database: miEAA, miRWalk GO mature

microRNAs (16):
mmu-miR-190a-5p mmu-miR-425-5p mmu-miR-19b-3p mmu-miR-541-5p mmu-miR-149-5p mmu-miR-340-5p mmu-miR-24-3p mmu-miR-324-3p mmu-miR-297a-5p mmu-miR-362-5p mmu-miR-30e-5p mmu-miR-30d-5p mmu-let-7b-5p mmu-miR-301b-3p mmu-miR-223-3p mmu-miR-17-5p
